# regulation of synaptic plasticity

Organism: Drosophila melanogaster
Source: Gene Ontology annotations
Aspect: biological process
Evidence codes: IBA biological aspect of ancestor; IDA direct assay; IEA electronic annotation; IGI genetic interaction; IMP mutant phenotype

A process that modulates synaptic plasticity, the ability of synapses to change as circumstances require. They may alter function, such as increasing or decreasing their sensitivity, or they may increase or decrease in actual numbers.

Genes annotated directly (20):
- Dysb (Dysbindin): involved in, IMP PMID:19965435
- Syt4 (Synaptotagmin 4): involved in, IMP PMID:19822673
- PGRP-LC (Peptidoglycan recognition protein LC): involved in, IMP PMID:26687223
- kek6 (kekkon 6): involved in, IMP PMID:28846707; IBA
- spz5 (spatzle 5): involved in, IGI with kek6 PMID:28846707
- Sod2 (Superoxide dismutase 2 (Mn)): involved in, IMP PMID:30540251
- Tip60 (Tat interactive protein 60kDa): involved in, IDA PMID:22046262
- brp (bruchpilot): involved in, IMP PMID:16614170
- Csk (C-terminal Src kinase): involved in, IGI with GluRIIA PMID:26901416; IGI with GluRIIC PMID:26901416; IGI with cac PMID:26901416; IEA
- nemy (no extended memory): involved in, IMP PMID:26237434
- Src64B (Src oncogene at 64B): involved in, IGI with GluRIIA PMID:26901416; IEA
- Sod1 (Superoxide dismutase 1): involved in, IMP PMID:30540251
- Cat (Catalase): involved in, IMP PMID:30540251
- Toll-6 (Toll-6): involved in, IGI with spz5, kek6 PMID:28846707
- Pi3K92E (Phosphatidylinositol 3-kinase 92E): involved in, IGI with dj-1beta PMID:30540251; IMP PMID:30540251
- Fas2 (Fasciclin 2): involved in, IGI with Csk PMID:26901416
- Pten (Phosphatase and tensin homolog): involved in, IMP PMID:30540251
- dj-1beta (dj-1beta): involved in, IGI with Pi3K92E PMID:30540251; IMP PMID:30540251
- Rim (Rab3 interacting molecule): involved in, IMP PMID:23175813
- Src42A (Src oncogene at 42A): involved in, IGI with GluRIIA PMID:26901416; IEA

Further genes annotated to more specific terms (16):
- Rab3GAP1 (RAB3 GTPase activating protein subunit 1)
- Arc1 (Activity-regulated cytoskeleton associated protein 1)
- Akt (Akt kinase)
- Mctp (Multiple C2 domain and transmembrane region protein)
- Sap47 (Synapse-associated protein 47kD)
- chico (chico)
- Neurochondrin (neurochondrin)
- comt (comatose)
- CaMKII (Calcium/calmodulin-dependent protein kinase II)
- Rab3 (Rab3)
- Fmr1 (Fragile X messenger ribonucleoprotein 1)
- Dys (Dystrophin)
- shi (shibire)
- CG11155 (uncharacterized protein)
- NT1 (Neurotrophin 1)
- Snap25 (Synaptosomal-associated protein 25kDa)

Identifier: GO:0048167
Parent terms: is a modulation of chemical synaptic transmission; is a regulation of biological quality
Child terms with annotated genes: positive regulation of synaptic plasticity (1); regulation of neuronal synaptic plasticity (15); long-term synaptic potentiation (1); long-term synaptic depression (1)
